Disease: Microtia
Species: Homo sapiens
Database: Orphanet rare diseases and associated genes
Description: A congenital malformation of the external ear, seen more frequently in males, that occurs sporadically or is inherited, that is characterized by unilateral (79-93% of cases, 60% of which involve the right ear) or bilateral small and abnormally shaped auricles and that is often associated with atresia or stenosis of the ear canal, attention deficit disorders and delayed language development. The variation in auricle size ranges from grade I, where the auricle is simply smaller than normal, to grade IV, also known as anotia, where there is a complete absence of the external ear and of the auditory canal.
Identifier: ORPHA:83463
Parent terms: is a Pinnae and external auditory canal anomaly

Associated genes (1):
- HOXA2 (homeobox A2): disease-causing germline mutation(s), PMID:23775976
